Gene set: PMC7570784-Table S5.xlsx-down-reg-genespFC2 0 05-Unnamed 8
Species: Homo sapiens
Database: Enrichr library Rummagene signatures
Study: PMC7570784
Set type: gene sets mined from supplementary tables of open-access papers
Resource: https://rummagene.com/

Labelled down (237):
ADRM1, ALAS1, ARF6, ASF1A, ATF4, ATP5MC3, ATXN2L, AURKA, BAG5, BCL6, BCLAF1, BLCAP, BNIP1, BRD2, BTG3, BTN2A1, BTN2A2, BTN2A3P, BUD31, CASP8, CCT5, CDC42EP3, CEBPG, CEBPZ, CETN3,
CHD1L, CHTOP, CLPX, CNPY3, COIL, CREB3, CRKL, CSTF1, CSTF2T, CUL4A, CYTH2, DDR1, DEGS1, DHX16, DHX8, DNAJA2, DNAJB12, DNAJC2, DNAJC7, DNTTIP2, DPF2, DPM1, DUSP14, DUSP6, EAPP,
EI24, EIF2B2, EIF2S2, EIF3F, EIF4A2, EIF4EBP1, ELF1, ELOC, EMG1, ERAL1, ERLIN1, ESD, F2RL1, FABP5, FABP5P3, FADD, FH, FLOT1, FOXO1, FRG1, GADD45B, GEMIN2, GGPS1, GLRX, GOSR2,
GRB7, GTF2E1, HARS2, HBP1, HCCS, HDAC2, HDDC2, HNRNPDL, HNRNPF, HNRNPK, HSBP1, HSP90B1, HSP90B2P, HSPA13, HSPA5, HYOU1, IER2, IFNGR2, ILF2, INPP5D, KEAP1, KLHL9, LONRF1, MACIR, MCL1,
MED7, MED8, METTL13, MIEF1, MMACHC, MMP14, MOAP1, MPHOSPH10, MRFAP1, MRFAP1L1, MRPL49, MRPS12, MRPS14, MRPS18B, MSC, MTHFD2, MTMR6, NDUFC1, NFKBIA, NGDN, NME6, NOAZFP, NPM1, OGA, OGFR,
OSBP, PAIP1, PCBP3, PCGF1, PCM1, PDCD2, PDS5B, PEX11B, PEX5, PFKFB3, PIGC, PIM1, PLIN2, POGZ, POLR1C, POLR2D, POLR3C, POP7, PPP1R10, PPP2CA, PRCC, PRKAB1, PRKAR1A, PSMB5, PSMC6,
PSMD7, PTPN2, RABGGTB, RABIF, RAD21, RBM15B, RCHY1, RNF139, RNF6, RPL5, RPP14, RPP38, RPS3A, RSBN1, SCAMP3, SERINC5, SF3B4, SIAH1, SIAH2, SLC20A1, SLC25A44, SLC26A2, SLC35B1, SNRPA1, SNRPB2,
SPATA2, SQSTM1, SRP19, SRSF1, SRSF3, SRSF7, SURF1, SYF2, TAF1, TAF15, TAF1L, TAF5, TAP1, TARDBP, TBL2, TBPL1, TCERG1, TERF2IP, TFRC, TGIF1, TIAL1, TIMM17A, TMEM11, TMEM115, TNFRSF1A,
TOB1, TOE1, TOR1A, TRA2B, TRAK2, TRIM13, TRIM26, TRIM27, TRIM32, TSFM, TSG101, TWF1, TXNL1, U2AF2, UBC, UMPS, UQCRFS1, UQCRFS1P1, UTP3, VAPA, VPS11, WDR82, WWP1, XBP1, XRCC5,
YARS1, YARS2, YBX1, ZBTB35, ZFAND5, ZFP36L2, ZFPL1, ZFR, ZNF143, ZNF189, ZNF217, ZNF24
